SOX11 (Homo sapiens): relations recorded in curated interaction databases

SOX11 interacts with CCL26 (IntAct) [PMID 33179750]; IL23A (IntAct) [PMID 33179750]; MTNR1A (IntAct/BioGRID) [PMID 26514267]; POU3F2 (HPRD) [PMID 9632656]; POU3F3 (HPRD) [PMID 9632656]; SOX13 (BioGRID) [PMID 33961781]; SOX5 (IntAct/BioGRID) [PMID 28514442, 33961781].